Organism: Homo sapiens
Source: GenCC gene-disease validity submissions

Genes (1):
- BPIFC (BPI fold containing family C): limited (autosomal dominant, Ambry Genetics)

Disease: trichilemmal cyst
Identifier: MONDO:0012328
